# testis (part 2 of 4)

Organism: Sus scrofa
Source: TISSUES (Jensen lab), experiments channel; confidence from 1 to 5
Aspect: BrendaTissueOBO

A typically paired male reproductive gland that produces sperm and that in most mammals is contained within the scrotum at sexual maturity.

Genes annotated directly: confidence 1, Array; FAANG, continued:
MAN1C1, BLTP3A, RAD51B, LSM6, PIK3C2B, DHFR, CNDP2, UNC13B, BOLA1, LOC100152878, NRIP1, PHRF1, ACTR6, LINS1, WSCD1, DUSP3, COL15A1, ZMIZ2, FAM120A, RTCA, CELF6, CRAMP1, JARID2, STK38, TMEM100,
GLO1, PCBD1, SYT14, ABITRAM, PHKB, RRAS, KLHL41, EVI5L, LOC100522130, MTG1, BLTP3B, RECK, CPT2, MGP, CDK1, GALNT2, PMM1, BIN2, OSR2, LOC110259265, CNPY2, ETFDH, DDX52, F1RN91_PIG, PGAM5,
PKNOX2, SGCG, HFM1, CEP135, RHOB, LDLRAP1, TYRO3, DST, TCP11L2, MYL1, ZNF438, BBS7, PIH1D1, ADAM9, AK8, TBC1D17, ZSWIM6, VMA12, FFAR4, PPP1R26, PRMT9, LMBR1L, PPIH, MAPK14, TNIP1,
GTF2H2C, DNAL4, KIFC3, SERTAD3, SLC35B3, SPNS1, SPATA25, DDIAS, SLC4A8, SOCS5, COP1, NPEPL1, RLF, ACADL, NHEJ1, CAB39L, VPS11, RGS2, PUS1, CCDC74B, LHX6, PEF1, MINDY4, SPAG11B, PRPSAP2,
FLNB, ANKS1A, STARD7, CAPN15, CCDC14, SECISBP2L, CNOT6, MTRR, ORMDL1, ETV3, TCHP, MAT2B, ADK, GSPT1, OLFML2B, OPTC, USP21, METTL25B, MYO6, COPS7A, LOC100513362, METTL6, MTMR7, CIDEA, ZNG1,
BEND6, VPS16, MAD1L1, SNRPG, C1orf115, ELAVL3, EMC9, KYAT3, SUPT3H, ETV1, SLC46A3, LMNB2, FBXW11, SEZ6L, GPHN, WDR7, RNF121, GPR176, MTPAP, MCMDC2, GPATCH2, CCL21, COQ10B, TMEM67, TSPO,
EID1, SLC25A13, PPARD, DSN1, PNO1, AFG1L, SEMA4D, TAF4B, PDE11A, ZFTRAF1, IMPA1, TTLL12, C3H16orf96, RMC1, TMEM128, CEP152, MAU2, ANXA6, FAH, PLCG2, IHO1, ICE2, OSTC, SKAP2, RPUSD1,
ZNF512, CHPF, DIPK1B, MRPL38, SOCS4, MCM4, ITPR3, EXD1, AP4B1, GADD45B, GAPVD1, ADAM7, CDK2, LOC100739490, TRIM26, PPP6R2, GALNT12, SPMIP7, TMEM168, A0A5G2QDR5_PIG, ESCO1, DYNC1I1, SIRT1, ARHGAP12, FMN2,
MYPOP, SLC39A11, ZC3H12C, CFAP100, TSNAX, LIN7C, CARNMT1, GNAZ, TMOD3, GNA14, PRR19, KCTD9, F1S1S8_PIG, GOLM1, GK5, HEXA, TBCE, PTGES2, C11orf65, PLEKHB1, MED15, CCNB1IP1, TCTN3, NUP54, MAP3K2,
TMEM52, LMBR1, USP19, C5orf24, NDC80, SLC25A16, AFDN, TRMT13, FKBP5, ARID4A, REV1, BLTP2, MRPL2, DERL3, TMEM129, DOCK2, TIPRL, ARF6, ZNF684, CDC42BPA, PRKN, RASSF1, TMUB2, C11orf54, TMCC1,
TNPO2, EFCAB5, THUMPD3, LAMTOR4, RIPK1, NTPCR, PHTF2, GEMIN5, HRH4, KCTD1, CCDC13, TOP3B, THAP6, TTYH3, TNRC18, HS2ST1, NOP53, NUDT18, ID4, BID, MRPS30, SH3BP5L, ANXA8, FEN1, CDCA7L,
C4orf46, LPAR3, USP54, CYB5D2, TUBGCP3, F1SF13_PIG, PPL, HACL1, MRPL47, SHARPIN, DPH5, TSC22D2, CAPRIN2, FCHO2, ZNF76, TRAIP, IFT56, RNF167, AGK, METAP1, RIBC2, WDR93, NIPSNAP1, STX7, FAAH,
IRF9, GBE1, ZNF839, TMEM151A, TRIM41, HOXD9, ZNF25, DMTF1, CDK3, NCBP2, CCAR2, ADSL, DHDDS, TUBGCP6, DDX43, TDRD5, CLUH, MCRIP2, PAICS, MORN4, ZMPSTE24, TVP23C, MBTPS1, PPM1E, GASK1A,
ANKRD13B, NGEF, FXR2, CRISPLD2, HIBCH, ACOT8, ZC3H4, FAM89A, GABARAPL2, CYP2D6, ADPGK, LOC102159067, USO1, GPD1, ALDOC, GOLIM4, DPF3, C6H19orf33, MTHFR, MGRN1, RAB3IP, CELSR3, CCDC137, MMUT, POC1A,
NT5DC1, BANK1, LEMD3, ANAPC15, JMJD8, RAPGEF5, LOC102167001, CAMSAP2, COQ4, MRC1, LOC100524794, GSTCD, CSNK1G1, DOLK, TRIM45, SLA-DQB1, C4orf33, PRELID3B, NCL, DRAM2, THG1L, VCAM1, HMGXB3, CINP, CCDC90B,
PCGF6, MED9, ANKMY2, CNNM3, TMEM200A, CENPF, TMX3, FN3KRP, TAC3, RAD51, IPO11, HMGCL, PPP3R1, EXOSC2, AAGAB, NDC1, SLC30A3, DHX57, SLC4A7, STX3, PRKAR1B, NT5C, UNC5A, CMTR2, A0A5G2QKY7_PIG,
KCTD20, RIC1, PXYLP1, SELP, SNX10, WDR26, PDE12, GALNT11, SNX9, KRT8, C5H22orf23, NIBAN2, POLR1A, NDUFAF1, MTREX, MAFK, LIMCH1, CTBP2, COG1, NR2C1, EVL, TTC39B, CAVIN3, PPP6R3, SGK1,
CLDN5, ITGA6, LOC100622590, FHIP1B, CHGB, RAF1, CD2AP, GNPDA2, ATXN7L1, TTC6, CD83, NCOA4, DZIP1L, LDB3, SIRAL2, PLEKHA1, EPHX3, ACOT6, TFPI2, E2F5, HEATR1, TRAPPC13, NUTM1, RGS12, CSRNP1,
FBXW8, FAM177A1, A0A5G2R9S5_PIG, EPB41, TGFB2, PEX14, C1orf87, CFI, NEURL4, ZFYVE27, PDLIM3, DNAJB5, PLIN3, ANKRD10, FGF14, SDF2, STYXL1, RAD9B, TM2D2, BROX, CCN2, C19orf54, INTS8, EGFL7, ZMYND12,
ANKRD16, UBXN7, SASS6, CNTROB, ORAI3, FAM161B, PTGES, HYAL4-2, MBIP, GCA, TRIT1, AKAP10, NR4A2, PLK2, ENG, SLC38A6, SYNJ1, ZFYVE9, GTF2B, SLCO5A1, KLHDC9, ST7, HBS1L, RNF5, NABP2,
TBC1D12, NXPE3, CFAP299, PCGF5, CATIP, MXD4, SEMA6C, ZMIZ1, ORC3, PPIL4, UACA, POP4, POLR3B, HSDL1, FNBP1L, UBR1, TPK1, TOMM20L, MVK, ID2, TMEM135, ASXL3, PEX11A, GABPB2, PLCG1,
RMDN2, PRRC2B, RIPK2, LOC100525350, DYNC2I1, LACTB, DLAT, BANP, PECAM1, PDS5B, CALD1, CLEC14A, PISD, PHF13, SELENOM, UBALD1, MED10, LARS2, CEP128, LOC100622780, WIPF3, NEK9, XPO4, DDX47, INPP5A,
MGME1, SUSD3, CD2, HECTD4, CWC22, KRIT1, HEATR5B, DNAJB12, HSD11B1, PBX3, PPP1R21, GAS7, TMED5, ZCCHC4, GPR55, TAF1A, CGRRF1, ZNF26, HMBS, MLST8, NME1, BNIP2, DTNBP1, POLR3K, FRMD1,
CCDC148, ITGB5, MEGF9, CENPK, AMIGO2, ALDH9A1, PARP3, ARMC7, GTF3C1, RAD51AP2, CHCHD4, UGDH, CLSTN3, PLEKHA5, NIM1K, DHRS3, PIPOX, SNRNP48, INTS1, CHDH, ATG4C, BMPER, SFMBT2, STPG2, ZXDC,
WDR91, C1orf53, CERS5, RNF123, F10, DDAH1, PRKRA, SELENOT, AUNIP, CRLF3, PDE4B, DNAJA3, MBD6, POLD1, DOCK5, TOP2B, LOC100525318, SLC36A1, MMS19, CRY1, POLR1E, PCID2, C1QC, ACP6, PPP1R8,
KDM4C, SLC39A7, FASTKD3, VPS37A, NUBP2, FUCA1, TIFA, FKBP15, BMP5, TPM2, SART3, DCAF13, WDR76, TRPM7, ACOT13, SYNJ2, CHI3L1, ACAT2, CISD3, GM2A, TOM1L1, TBC1D31, OGG1, PPOX, URM1,
SLC20A2, MIER1, C2orf76, MSH4, GPC2, IRGQ, GGA3, LRP8, GTF3A, CDC42EP4, FLOT2, KCNB1, WASL, IL17D, MRPL35, CDC42EP3, SNTB1, GBA2, PRDM10, UBR3, SLC25A12, POGK, GMPPA, JAM3, KIAA1217,
ITFG2, ALDH18A1, ZRANB2, ASNS, MOSPD3, ZFAND5, ADCK5, SLC2A12, GALNT16, RARS2, MCRS1, PDIK1L, VKORC1L1, OAS1, TTC9C, PTPRB, PHGDH, COG2, SPG7, ESF1, KDM1B, MRPS25, OSTF1, ZBTB24, HOXD8,
RHBDD3, IPO8, BIN3, KCNK13, ZDHHC18, IRF3, MCU, NBL1, TBC1D15, CHRNA9, RRM2, SERPINB5, DHX40, STEAP3, TJP2, TTC39C, LCA5, RABGEF1, MRPL52, ARL6, LSAMP, KANSL2, HLCS, UNKL, MICU1,
COQ2, SESN2, ZDHHC1, UBE2T, F1SL35_PIG, CEP104, CCDC61, GGACT, RHPN2, PAQR3, C12orf49, RNF111, R3HCC1L, ACSL1, MRE11, RFC5, MFAP3L, NUBP1, GAA, RUNX2, KIAA1328, CDC25B, SELENOO, FEZ2, DMRTB1,
IFI30, C2orf49, LOC100523244, PRIM1, MED25, SLCO2A1, RETSAT, RAB35, SLFNL1, EFNB2, PIK3R4, PFKL, GPN1, N4BP2, RABGAP1L, JAG2, MRPS11, ABHD14A, PIP4K2B, F1RWE6_PIG, LGI2, RPP38, EFNA1, ATAD2B, HSPA13,
CWC25, OLR1, DGKE, OGN, LRIT1, NAGK, PTCD3, PLEKHG3, NSFL1C, IMMP2L, PTPRE, ARHGEF7, CYP27A1, SMIM19, TAPT1, GPATCH2L, C3orf67, PRPF39, ATP6V0D1, TFRC, E2F6, THAP11, IGSF9, OTUD7B, SLC52A2,
TEX12, CLDN4, NADK2, ELL, ATR, PCSK7, DDX18, TRMT10A, RCC1L, FANCI, CYRIA, FCER1G, ITPKC, RARS1, ANP32A, FASTKD4, DNA2, PEX12, FBP2, OSTM1, RRP9, SLC25A22, CTSS, SCRN3, UMPS,
ANGEL2, TRAF2, NDUFS1, USP38, DUSP4, MARK4, NDUFS6, TIMM21, SEMA4G, ATP5MC3, NCKAP5L, PBXIP1, TTC39A, PAN2, NRIP3, LRRIQ4, IFRD2, RGSL1, YLPM1, VGLL4, EMG1, ORC1, MRPS35, MRPL14, NEMF,
SLC25A24, FAM234A, TM4SF1, SPART, DCAKD, SLC33A1, SOD2, GABPB1, IL17RD, CCNDBP1, MICALL1, POLR3D, QPCTL, ECE1, HHLA2, BFAR, MEDAG, TOMM40, DZANK1, SMIM15, SOCS6, PI4K2A, UBOX5, DDX56, CNOT10,
NICOL1, TAF3, E2F4, RPTOR, SLX4, GATA4, CMSS1, MIOS, TMEM87A, WRNIP1, PPP1R10, MSANTD3-TMEFF1, C1orf112, MST1, MIPEP, LIMK2, GALNT1, LEPROT, PALB2, I3LA07_PIG, ELF1, FGGY, ISOC2, RNF145, SRBD1,
PPP2R5D, CDK11, CALCOCO1, SMTN, SS18L2, PPP5C, METTL4, KDM6B, SERAC1, TIGAR, I3LN83_PIG, COMMD8, RRAGD, ARHGEF11, ELOVL4, RASL11B, METAP1D, CRYZL1, SLC25A40, SPOP, TRDN, TMEM181, GALNT14, PNKP, PITPNM2,
WWC2, GNRHR2, SIKE1, PDE7B, ADPRM, TUSC1, SEC22A, UROS, KIF24, ATF5, IGFBP4, SLC45A4, PLCH1, DECR2, GNPTG, ERICH1, SLC52A3, PRDM5, SLC39A6, LCP1, TYROBP, CECR2, WFDC1, ALAS1, RAD17,
SOD3, ACTG2, ANKRD49, PDXK, BAG3, CMTM6, ZNF143, CDC40, RINT1, SCYL3, NAMPT, STAMBP, SPI1, EIF2B3, DLST, CCDC126, NAA16, ZFC3H1, MSI1, NR5A2, FGFR1, C1orf74, RNASEH1, YDJC, GMDS,
WDR24, PCIF1, CHD1, MKKS, BET1, ATG14, PRUNE2, IBTK, EIF2D, EIF2AK1, HERC6, SLC3A1, POFUT1, CCDC191, TBC1D10A, TPPP3, NEK11, MT1A, OSBPL10, UGP2, SRCAP, ZFYVE21, ASB15, E2F1, UBQLN4,
LCORL, GTPBP1, SPATS2L, GPR108, CPXM2, SYPL1, SREK1IP1, ERCC4, NR1D2, NUMA1, PLBD2, CD44, ATG5, BAX, MRPS5, FUBP3, RHNO1, MVP, LEPROTL1, RCBTB1, COPB2, CEP97, STK40, HNF1B, CCDC127,
DOCK3, IFT38, SKOR2, ABHD10, INO80B, FADS6, SLCO1A2, HSD3B1, USP6NL, HMGXB4, PMS2, TYMS, POLD2, TSPAN33, QSOX1, PSME2, SLC35F6, MSRB2, TAX1BP3, ANAPC2, CAPN7, DGAT1, HYCC1, CCNG2, MACROH2A2,
SLC17A5, XRCC5, SPO11, SP2, CDIP1, ADAT1, WDR27, STX12, TATDN1, OLFM1, SEC22C, CFAP221, ELAVL2, TAF13, PSEN2, LOC100524737, NIF3L1, BLZF1, TSFM, RASA2, MCPH1, GRAMD1A, RALB, FHL2, GALNS,
TUBE1, CYP39A1, CUX2, PCCB, COL4A2, LONP2, SIK1, MAPKAPK2, MYSM1, TTYH1, RRM2B, CREB3L4, ALKBH6, CASD1, CCDC43, ERO1A, HIVEP1, UBE3A, PALMD, C6H19orf18, ADAM30, ATP1B2, SETD1B, CEP57L1, GOLGB1,
CKAP2, LACC1, FECH, FRS3, FRRS1, FUOM, NCBP3, P2RX6, P3H1, CYB5R4, IQUB, UBTF, ACBD3, NDUFB2, MKNK1, BAIAP2L1, EIF2B5, UBTD1, TLN1, SLC22A23, IRAK2, CCDC15, SEPTIN14, LOC100513863, NOL10,
TTC4, ACADVL, INO80, RIOK1, MTMR4, GTF3C3, TMEM170B, KATNIP, IL11RA, ASS1, SFMBT1, LRTM3, MESP1, MYBBP1A, LRRC45, DNM1, LOC106506400, SLC25A32, PTPN9, ING3, SORD, SLC35F5, XRRA1, MRPL28, BLOC1S2,
PLAUR, ARL6IP5, U2AF1L4, NUDT16, ESYT2, MRPL10, VAMP2, TMEM115, UBA5, PDLIM5, MARCKS, WDR43, HEBP1, HELLS, CARD10, NTN4, INPP5B, L3MBTL3, THNSL1, CHMP6, MBD1, HDAC5, PARP14, CES1, F1S1S3_PIG,
C2CD5, FNTB, PAXBP1, TRIM8, AEN, ANAPC10, FBXO36, TNRC6B, ARHGEF2, B4GAT1, CRTC2, LRRC8C, LAMA4, SLC4A1AP, CEP290, ABCB1, STOML2, BUD13, PEA15, PNP, LAMC3, WDFY3, SPRED3, FAM76B, SLC9C2,
ZNF606, CUEDC2, CDC7, PAQR9, DSTYK, KIF6, TOPORS, RFWD3, WDR3, TAF5, PEPD, RBSN, MRPL19, DCP1B, ZNF134, DNAAF4, GOLGA3, CES3, ABHD11, WDR35, CREBZF, AKR7A2, NUP93, C14orf39, SRP68,
ZSWIM8, NUS1, DCAF11, PICK1, GLRA3, EME1, PRKCG, ZNF655, WDR75, PM20D2, ABRAXAS2, EAPP, A0A5G2QK97_PIG, WIPI2, DYRK2, C9orf43, GFRA2, BLOC1S5, TBC1D8, F1S1H9_PIG, SPTLC3, MRPS7, TMBIM1, ABCD2, SLC26A6,
GPX8, SMURF1, ECD, ZBTB35, GPD2, ACTC1, MON2, AKT1S1, GLMP, FHIP2B, MAP3K3, TADA1, SGSM3, NSUN2, PLIN2, MYO5B, COMMD2, TBC1D14, DYNC1LI1, SLC27A3, TMPRSS15, OXCT1, PPP1R15B, RARA, ZSCAN29,
SH3BP5, PRKAA2, TOR3A, VPS53, THAP12, ARAP2, RNF157, ZEB1, RCAN1, SHC1, CNOT3, ZNF830, ITGB1BP1, AP1AR, CPA1, EPDR1, CCNC, SFSWAP, SPATA13, ZNF518A, C5orf34, SCAMP5, C6H16orf95, SOAT1, SRPRB,
GLCE, LMO4-2, PDGFC, PATZ1, MCEE, SCAF11, PCP4L1, C12orf66, DNAJB14, ZCCHC7, TMED3, CD34, RGP1, NEDD4, LHX2, PIP4P1, CTNNBL1, USPL1, CCDC122, MGMT, PALS1, GALT, CCDC9, RBPMS, MRPS18B,
RPP30, EIF4E2, ZC3H15, POLL, RPA1, CTNNA2, ANAPC7, TAF5L, SLC30A4, LOC102159861, TTI2, BCL2L13, PUM3, TNFSF12, XRN2, TIMM22, NR6A1, HTT, ACAA2, NKIRAS2, HMCES, MIB2, CAMSAP1, PI4KB, COQ5,
SMYD4, ARHGAP42, THUMPD2, LRPPRC, GSKIP, MYLK, PTPN7, TMEM138, ACACB, LONRF1, FZD3, RFC1, EGFLAM, PCK2, NOP2, DCTN3, BRPF3, ZDHHC7, AHCY, CENPQ, TWF1, TMEM245, SNTA1, SLC6A15, HMGA2,
NDUFAF7, XRCC1, ZNF395, MLLT11, PACS1, SQOR, FRMD8, UXS1, ANGPT1, MOV10, SMG5, DIS3L, RWDD4, N4BP1, PTPN21, STK17B, POLI, PSMD9, GTPBP4, SNX19, TAB1, RXRG, GORAB, FBXO4, ASPDH,
TMEM41A, NRBF2, TRAF3, EDEM3, RGMA, WDR6, MTARC2, FURIN, NID2, DMXL2, GINS3, MOK, KIAA1143, WDR46, UBE2Z, MYO18B, VLDLR, VMP1, SUPT6H, ASAH1, SLIT3, ZFAND2B, STRIP1, GGT1, GAS6,
LIN52, WDR97, DES, MCUR1, TPRA1, KASH5, DGUOK, ETFA, ELAC2, SNRNP40, LRRIQ1, IER3IP1, CAMK2D, ATP6V1G2, PASK, DBT, CENPW, LMTK2, SLC38A10, RACGAP1, GALK2, SNX11, MAP3K12, PTRH2, TMEM127,
LRRFIP1, ABCB10, TPT1, ZNF174, PER1, MGAT3, TCERG1L, DAB2IP, ADCY9, GSTZ1, FGFR1OP2, ALG2, METTL21A, EXTL2, TNS2, LZIC, SPPL2A, LRP2BP, CIT, GPATCH11, C2orf78, MLH3, ACBD5, STARD13, CCDC138,
ARGLU1, CCDC81, TMEM270, EFCAB14, RBM38, ME3, RAMAC, DTL, MPLKIP, ST18, ZDHHC19, PRSS21, MESD, KATNAL2, ARHGAP23, KBTBD8, ARPIN, RPH3A, GRB2, RALA, C1QA, BLTP1, SMARCAD1, USF2, SGMS1,
NNT, PSMD12, THOC6, GSTO1, APOM, VTI1A, A0A5G2RBJ3_PIG, CCDC59, FPGS, NEIL3, NUP42, POLR1H, ZNF326, CORO2A, SRC, PLCD4, SBF1, CTSZ, XPR1, ICE1, CENPC, CAMKV, TMEM42, IQCC, ELP1,
ESPN, NCAPD2, LMBRD1, PCED1A, DIS3L2, PSD3, TPST2, DNAJC17, SMAP2, TOP1, PPIL1, ZBTB37, LOC100524336, OSGEP, OXNAD1, RBM22, LAMTOR1, C17H20orf96, SPTLC1, GGTA1, CNKSR3, ZFAND2A, INTU, KTI12, MRPL1,
DHX35, TMEM222, NEK6, OGFOD3, ARPC1B, REG4, PRSS50, ENSA, ANKRD27, JMY, PPP2R2A, STIM2, MARCHF8, AAMP, DDX21, KAT2A, C11orf80, TSPAN13, ABCB6, SAP30BP, TMEM178A, GRIK5, F1RJS7_PIG, GLS, UTP6,
KAT14, LRRC74A, CHMP1A, NOB1, HROB, MED12L, ZMAT5, VRK1, DDX1, GAREM1, MFN2, OXSM, PLAA, ESS2, MAGI1, P3H4, LOC100153205, COMT, C12orf56, KCTD10, ATPAF2, FAM169A, KCTD2, RTTN, CYBC1,
MTIF2, LUC7L3, WDHD1, TBCCD1, ADGRA3, CFAP157, TAF12, NR2E1, FAM3C, MAGOHB, NACC1, NEURL1, TNN, NHERF1, VIRMA, ANKRD6, METTL9, CEP78, EVI5, CYC1, CBR4, EFCAB12, AEBP2, ABL1, DVL1,
ACSBG1, SKIC2, VPS54, CSDC2, REC8, SUOX, PFKFB4, PHC3, TNPO1, NELFB, ZFP1, PLOD3, TIAM1, IFT54, UGGT2, APLF, USB1, HCFC1R1, UROD, UTP3, FNBP1, LIN37, ISCA2, TGM2, MN1,
RBBP9, PAPOLG, LMLN, ASPM, EIF2S1, TTC8, SLC30A7, SOCS7, MAK16, EXD3, NHERF2, JADE2, DUSP28, SRM, SLC7A1, COA4, SLC44A5, OGFOD1, ABHD17C, RPS6KB1, BACC1, PDAP1, SCRN1, B3GLCT, GOLGA2,
BAIAP2, APPL2, MAPK10, FBXL4, GOLT1B, CDC42SE1, WDR11, TM2D3, CENPT, COQ8A, TMA16, EHMT2, CDH11, ELP2, TPMT, SDAD1, LOC110258087, HECA, ZNF687, NOL8, EMC1, LGALS3, MYO1B, SIPA1L1, TBC1D22A,
MBOAT7, KCNK1, NIT2, TMEM98, OPLAH, VPS35L, BARD1, DOCK9, SDR39U1, ATIC, MALT1, COASY, RIC3, HCFC2, TMEM234, CCDC71, ZNF276, NFYC, SPICE1, RBM48, ZNF436, FASTKD2, PRSS23, TBC1D21, POLR3E,
SUN1, GAP43, EXOC6B, MGAT2, WASHC4, RAD54B, PARVA, SMAP1, BMI1, WBP1, RNF7, CDS1, MYCBP2, LPGAT1, SLTM, MME, CMIP, SETD1A, REPIN1, NAA50, EDEM2, BLMH, FOXP4, DDX42, SPG21,
ZSWIM5, USP8, FAM149B1, KLHL18, SCAF1, TTLL9, FAM184A, APBB1, ABLIM2, STXBP5, UQCRFS1, ERCC8, CRYZ, STAG1, ITGA2B, ZNF346, LEO1, ARF5, POFUT2, DLD, F1ST22_PIG, GATC, AP3S2, DALRD3, CASTOR1,
CRYAB, SEPTIN9, RASIP1, P4HA2, CCNE2, ITPK1, AATF, LRRC49, SGPP1, MCAT, RRS1, ALDH2, MROH1, PHF14, NUP107, SCMH1, RAB3GAP1, VCPIP1, ENHO, ZC2HC1A, ZZZ3, FIG4, IKBKB, ICMT, CCDC12,
ZBTB18, PM20D1, TAF11, C9, GUSB, FAP, NOAZFP, NEK1, RHOT1, FAM120B, CTSA, MMAB, PDCD2L, ABTB3, ANK3, LOC100522401, SCD, MESP2, USP13, PIGT, TIA1, A0A5G2QIM0_PIG, SDCCAG8, FAM217B, TRAPPC12,
SCFD1, MCM3AP, PHLPP2, INPPL1, LRRC8A, FKBP1B, RAB11FIP1, SSBP1, FAM178B, C14orf119, NSMAF, TARDBP, RHBDD1, ADPRS, ARHGAP18, ZNF428, ROGDI, ASL, CCN1, SCML4, MED27, DNTTIP1, PROX1, FOXJ1, F1RHI4_PIG,
UNG, TAMM41, RERE, TMEM109, AP1B1, RASGRP1, TRABD, LRRC41, CWF19L2, ARFIP1, MDM4, DHX8, AMDHD2, TSTD2, TRIM27, THAP4, DFFA, TCF23, TMEM176B, AVPI1, SNAP23, KCTD5, KDM7A, CRACD, GMPR2,
GADD45G, CHORDC1, ATXN7L2, RBM15B, SPTY2D1, ZNF624, A0A5G2RDH0_PIG, WDR77, SCO1, COL22A1, RBM19, ECI2, RMP64, TTC29, ACVR1B, CNPPD1, KHK, ING4, SRSF10, ZNF250, RNF20, ZW10, MDH1B, PGAP6, CPT1B,
PPP4R4, SLC25A11, THAP7, SLC30A8, ERI1, RALGDS, VPS8, A0A5G2QDW9_PIG, CYB561, OSR1, CRNN, ZCRB1, SLC35B2, TAOK3, NCOA7, DNAAF5, TRIM14, CELA2, BPNT1, TMEM158, C12orf29, SLC4A11, CIAO2B, LIG4, ZBTB1,
TACC2, FKBP14, CELF1, CLYBL, PPCS, TYSND1, HOMER2, TTLL7, ANTKMT, ACER2, TMEM170A, ZNF292, CPVL, SLC34A2, EXOC5, KIF16B, RRAGC, PIGH, ZNF45, ELMOD2, METTL2A, OTULIN, OPA1, C5orf15, PIAS4,
MRPS24, GTF2H3, TMEM41B, TRIM39, CTCFL, TTC27, FBLL1, RAB3B, ZWILCH, PELO, DIPK2A, APH1B, DENR, FBH1, ECHDC1, TPD52, CPEB4, FAABTP, ORC6, KIAA0513, TUT7, TNFRSF19, BCL6, INTS14, SPOPL,
SAMTOR, PPTC7, LIMK1, NCALD, VIPAS39, NIT1, DNMT3B, SAXO6, DARS1, RAB36, FBXO30, LIN7B, MAGEF1, RAB8B, KLHL5, ZBTB10, TSPAN5, SLC16A14, EHD4, ARHGAP24, TCEANC2, FXN, UTP20, SERTAD4, CKAP2L,
NEFM, SCPEP1, MAP7D1, PREPL, AHCYL1, CCDC66, SRGAP1, TTC16, ASCC1, MRPS27, KPNA3, TTC5, FAM228A, PELP1, EMC10, FBXL19, ADSS2, ATL1, JMJD6, MED8, TRAP1, PLOD1, NELL2, MON1A, TADA2B,
GPAA1, RPAP3, AGPAT4, PDCL3, INIP, ERMP1, ECHS1, MRPS2, MAP2, SFTPC, PPFIBP1, ARHGAP31, CARD19, RAD21, RHOBTB3, LOC100621521, CYP1A2, NUDT19, IFFO1, OGFOD2, TMEM33, STK24, RNF103, NPAT, ZC3HC1,
LCMT2, TIMM10B, JAG1, BLVRA, UCK1, TINF2, BMP2K, PITPNM3, MRPL45, LOC100522887, UTP25, SOS1, LEMD2, DNAH1, WRAP73, POLR2H, TOR2A, KIF1C, LRAT, RBM18, DMAP1, POLN, ZNF445, TP53, ASB7,
ARMC9, RMDN1, AGAP3, ZNF7, CCDC107, GALNT7, HDAC4, ZNF662, CDC37L1, TMTC4, MPG, CDAN1, GNB2, LMX1B, ABRAXAS1, SH3GLB2, TARBP2, CDCA7, EPB41L5, MRPL50, ZNF507, DCUN1D5, PARP11, LOC100519473, UBN1,
HP, CMAS, DHX29, MPDZ, NHSL1, PLA2G4E, CLK1, PLCD1, CYP3A22, DENND10, CAMK1D, DNAJC16, NSUN3, RELCH, SWT1, MAZ, ME2, ACAD11, PREP, DENND2B, FBXO42, ARID1B, DCTN2, NUTF2, STRA8,
C14H8orf74, RPF2, DMRTC2, ARRDC3, LOC100625662, KDM3A, NFKBIA, PIWIL2, GFM1, TEX30, MRPS18A, KMT5A, BNIP1, BOD1, PKMYT1, NEDD1, PCGF3, POLR3F, LOC100154179, CSK, ZNF277, LOC100523624, DLEC1, CHN1, GPATCH1,
PPP1R12B, SHISA5, UTP18, DAP3, KCTD7, ABAT, GTF3C5, TIPIN, AP5M1, MASTL, WDR37, IGF2BP2, RNF26, LRRC40, NTRK2, NMD3, PANK4, ERGIC1, NCKAP1L, ZBTB48, LRRC9, ST3GAL5, DDX54, DOLPP1, TMEM126B,
RHBDL2, SMARCAL1, MRTFA, TBC1D19, ANO10, LOC100153598, IPO9, LEP, CDC42BPB, ODF2L, ZBTB41, DDX23, STK35, TRMT2A, UFSP2, CAMK1, NUBPL, HEXIM1, DOP1A, GLB1L2, MAP2K5, ZNF146, CUL2, LTBR, MOB4,
HSPA14, TAOK2, EIF2B2, TRNT1, NFATC2IP, BCAM, UBP1, PIK3IP1, RAB11FIP5, COG4, DIS3, LHPP, TMEM106A, TIPARP, SLMAP, ASTE1, ATP6V0A2, ITSN1, HNRNPLL, GPR37, ATG16L1, CLN8, RIT1, MPI, TMEM131L,
RCBTB2, RCL1, EFR3B, MAST2, TMEM39A, TSTD1, LRGUK, HM13, RGL2, IFT140, NELFA, UBA7, SMYD5, F11R, KCNE1, PKP4, GNPTAB, ATP1B1, PEX13, TMEM165, RBFOX1, DPY19L3, ADAM10, TBCK, ANKRD46,
UFM1, SIRT5, VWF, MAN2A2, AASDHPPT, WHR1, KLHL32, SH2D6, KIF22, KIAA2013, GTPBP10, ZC3H6, PCLAF, TSC2, SENP2, SRGN, ABCB9, KLF7, DUSP10, TSPAN14, MANBA, EFCAB7, USP10, PRKD2, DNAJC9,
NUP205, HAUS6, EZH1, DEPDC5, NCAPG, POP7, MTERF1, BLM, RBPJ, PHYHIP, RABIF, WDCP, RNF144B, ADNP2, NEK10, DCAF10, IDH3B, CCDC69, GCLM, METTL22, NME6, FBXO3, IRAK4, AGTRAP, KMT2B,
UCHL1, SORL1, RAD51AP1, SESN3, NCAPH, CHMP2B, FSD1L, DRC7, CCDC24, PPP1R9B, WDR64, ROCK1, INSIG1, ZNF629, CRYL1, SNX25, CD200, FKBP7, COX7A1, JAM2, GARRE1, RELL1, PREB, COL5A2, MRS2,
RFX5, EXOC6, PLEKHM1, CXXC1, SLC25A26, INPP5F, SLC39A1, USF3, ESPL1, HIC2, ZNF576, LOC100620521, ENTREP1, EFNB3, VPS33A, MDN1, TDRD9, DCDC2, AREL1, PDK4, CTRC, RNF182, ZNF740, LOC100524144, CFAP43,
NOL4, PSRC1, ANKRD61, TRIM44, POLR2M, GRSF1, SEPHS1, RBM14, ZSCAN12, VPS37D, TINAGL1, GEN1, SHE, ZNF770, UTP4, SYMPK, SLC5A4, ABHD13, FAM222B, UBXN2A, RNF125, FANCM, DOCK1, PRKAG2, STRIP2,
TRIM62, PNPT1, CAMKK2, KRAS, UBE2G2, DDX55, JADE1, C9orf72, CMTR1, NSD1, PMS1, HDDC3, EXOSC3, TRAPPC14, ING2, TRIAP1, MAVS, ANLN, LMF2, F1RSY2_PIG, PGS1, TMEM116, ADH5, SCLT1, LETM2,
EML4, TCTN2, MIMS2, SH3RF1, SLC16A7, SLC5A6, DIP2B, DHX34, C2CD3, SLC16A1, CDC25A, ZNF106, RNASET2, KCNH2, VPS52, PEAK1, CLCC1, SELENON, AFG2A, DGKD, C4H8orf33, EP400, NEK3, PIGQ, STBD1,
RPRD1A, DNAJC13, GOLGA5, ADAT2, NFRKB, VMA22, RIC8B, ANP32E, NLE1, SLC1A5, RITA1, EPS8, GFUS, CFAP91, AHR, GTF3C4, MTMR14, KIF21A, CC2D2B, SLC44A4, TOX, RILPL2, DENND2A, NAPG, GCLC,
RNF17, GUCD1, PIGZ, BUB1B, ATP10A, SETD9, WASF3, PPP1R3B, KLHDC4, TSR3, ASB3, PPP1R7, LOC102165849, SERPINE2, SMU1, LOC102164650, ACADS, DELE1, RNASEH2B, RNF115, ST6GALNAC4, MED17, C1GALT1, ATG13, EDC3,
ATRIP, RBFOX2

Genes annotated directly: confidence 2, Array; FAANG (1247):
A0A286ZS34_PIG, A0A287B6B5_PIG, A0A5G2QCF0_PIG, A0A5G2QKX6_PIG, AAR2, AARS1, ABCE1, ABCF1, ABCF2, ABHD12, ABHD2, ABHD4, ABI2, ACE, ACER3, ACIN1, ACO2, ACOT7, ACP1, ACR, ACRV1, ACSF2, ACSL3, ACTL6A, ACTL7A,
ACTR10, ACTR3, ACTR8, ACTRT3, ADAD1, ADAM2, ADAM21, ADAM32, ADD1, ADD3, ADIPOR2, ADO, AFF4, AFTPH, AGAP1, AGBL5, AGFG1, AGO2, AGPAT1, AGPAT2, AGPAT3, AGT, AHCTF1, AHCYL2, AIDA,
AIFM2, AIG1, AKAP12, AKAP13, AKAP3, AKIRIN1, AKNAD1, AKR1B1, AKT3, AKTIP, ALMS1, ALOX5AP, AMD1, AMOTL1, AMZ2, ANAPC11, ANAPC16, ANKEF1, ANKRD13A, ANKRD9, ANXA11, ANXA2, ANXA4, ANXA7, AP2A1,
AP2B1, AP2M1, AP3M1, APEX1, APOA1, APOD, APPBP2, ARCN1, ARFGAP3, ARHGAP21, ARHGAP5, ARID1A, ARID4B, ARIH2, ARL2, ARL2BP, ARL6IP1, ARL8B, ARL9, ARMC3, ARMH4, ARNT, ARPC5, ARPC5L, ASB5,
ASH2L, ATAD1, ATF4, ATF6, ATF6B, ATG9A, ATL2, ATP1A4, ATP1B3, ATP2C1, ATP5F1A, ATP5F1E, ATP5IF1, ATP5PB, ATP5PO, ATP6V0C, ATP6V0E1, ATP6V1E1, ATP6V1E2, ATRAID, AUP1, AURKA, AVEN, AZIN2, BAG4,
BAG5, BANF2, BAZ1A, BBOF1, BCKDK, BCLAF1, BMS1, BOLL, BPNT2, BRDT, BRK1, BSCL2, BTBD1, BUB3, BZW1, C10orf90, C12orf50, C1orf158, C20orf27, C2orf73, C2orf88, C3H2orf42, C3orf84, C4A, C6H1orf141,
C9orf116, C9orf131, C9orf135, C9orf24, CA9, CACUL1, CADM1, CALCOCO2, CAP1, CAPN11, CAPZA1, CAPZB, CARHSP1, CARM1, CASC3, CATSPER2, CATSPERG, CATSPERT, CBX3, CBX5, CBY2, CCAR1, CCDC110, CCDC136, CCDC146,
CCDC149, CCDC185, CCDC186, CCDC30, CCDC33, CCDC60, CCDC88A, CCDC92, CCHCR1, CCIN, CCNB1, CCNB2, CCNG1, CCNI, CCNK, CCPG1, CCSER2, CCT2, CCT3, CCT4, CCT5, CCT7, CCT8, CD164, CD47,
CD58, CD59, CDC14A, CDC20, CDC26, CDC27, CDC42, CDC5L, CDC73, CDK13, CDK19, CDK5RAP2, CDK8, CDKN2A, CDKN2AIP, CDKN3, CDYL, CEBPZ, CENPP, CENPV, CEP164, CEP20, CEP350, CEP41, CEP63,
CEP85L, CEP95, CFAP206, CFAP300, CFAP44, CFAP52, CFAP70, CFAP97, CFH, CHCHD3, CHCHD5, CHD4, CHMP3, CHPT1, CIB1, CIMIP4, CLCN3, CLDND1, CLEC16A, CLIP1, CLIP4, CLMN, CLNS1A, CLPB, CLPTM1,
CLPX, CLTC, CNOT1, CNOT2, CNOT4, CNOT7, CNTF, COG5, COG8, COIL, COMMD1, COPG1, COPS2, COPS3, COPS4, COPS5, COPZ1, COX4I1, COX5A, COX7A2L, CPEB2, CPEB3, CPLANE1, CRAT, CREG1,
CREM, CSNK2A1, CSNK2A2, CSNKA2IP, CST3, CSTB, CSTF1, CTNNB1, CTSB, CTTNBP2NL, CUL1, CUL4B, CYB5B, CYB5R1, CYLC2, CYLD, CYP11A1, CYP51A1, CYTH2, CZIB, DAD1, DAZAP1, DAZAP2, DCAF1, DCAF12,
DCAF17, DCAF6, DCAF7, DCAF8, DCN, DCTN5, DCTPP1, DCUN1D3, DDHD1, DDI1, DDX20, DDX24, DDX25, DDX28, DDX4, DEDD, DENND1B, DENND5A, DERL1, DESI1, DESI2, DET1, DEUP1, DGCR2, DGKH,
DHX32, DIMT1, DISP1, DLGAP4, DMRT1, DNAI3, DNAJA1, DNAJA2, DNAJA4, DNAJB11, DNAJB2, DNAJB9, DNAJC21, DNAJC3, DNALI1, DNTTIP2, DONSON, DPCD, DPM1, DPP7, DPY19L2, DPY30, DRC2, DRC5, DRC9,
DRG1, DTD1, DUSP1, DUSP11, DUSP13B, DUSP18, DXO, DYNC1LI2, DYNC2H1, DYNLL2, DYNLRB1, DYNLT1, DYNLT2, DYRK3, EBAG9, EDDM3B, EDF1, EEF1B2, EFHC1, EFHD1, EHBP1, EHD1, EIF1B, EIF2A, EIF3A,
EIF3D, EIF3E, EIF3H, EIF3J, EIF3K, EIF3L, EIF4A1, EIF4A2, EIF4E, EIF4E3, EIF4G1, EIF5A, EIF6, ELAPOR1, ELF2, ELOB, ELOVL2, ENO1, ENPP2, ENTPD5, EPB41L2, EPC1, EPHX1, EPS15, ERGIC2,
ERH, ERLEC1, ERO1B, ESCO2-2, ETNK2, EWSR1, EXD2, EXOC7, EXOSC10, EXOSC9, EYA2, EZR, F1RPC9_PIG, F1RW79_PIG, F1RYH2_PIG, F1RZL6_PIG, F1SDC8_PIG, F1SER8_PIG, F1SRS1_PIG, F1SV61_PIG, FA2H, FAF1, FAM135A, FAM161A, FAM20B,
FAM221B, FAM8A1, FANK1, FAR1, FARSB, FBXL3, FBXL5, FBXO11, FBXO39, FBXW5, FDFT1, FHAD1, FHL5, FKBP4, FNDC8, FOXM1, FSCN3, FUBP1, FUS, FUT8, FXR1, FXYD6, FYCO1, FYTTD1, G2E3,
GALNTL5, GAPDHS, GARIN1B, GARIN2, GARIN3, GARIN5A, GATM, GBF1, GDI2, GFER, GFPT1, GGA1, GGN, GGNBP2, GHITM, GID8, GIT1, GLB1L, GLCCI1, GLRX3, GLRX5, GLT8D1, GLUL, GLYR1, GMCL1,
GNAI2, GNAI3, GNG10, GNL2, GOLM2, GOLPH3L, GORASP2, GOSR1, GPANK1, GPAT4, GPBP1, GPBP1L1, GPR19, GPS2, GRAMD1B, GRK3, GRK4, GSK3A, GSTA1, GTF2I, H2AZ1, H3-3A, HADHA, HDAC11, HDGFL3,
HHAT, HIGD2A, HIP1, HLTF, HMBOX1, HMGB1, HMGCS1, HNRNPA2B1, HNRNPC, HNRNPD, HNRNPDL, HNRNPH3, HNRNPK, HP1BP3, HSD17B12, HSF2BP, HSF4, HSF5, HSP90B1, HSPD1, HSPH1, HUS1, HYOU1, ICA1, ICA1L,
IDH2, IDH3A, IFIT5, IFT172, IFT43, IFT46, IFT52, IFT57, IGFBP7, IKZF5, ILK, ILRUN, INTS12, INTS6, IP6K1, IQCE, IQGAP1, ISG20L2, ITSN2, IVNS1ABP, IZUMO1, JCAD, JPH4, JPT1, KARS1,
KAT7, KAT8, KATNA1, KATNAL1, KCMF1, KCTD19, KDELR1, KDM1A, KDM5B, KHDRBS3, KIAA0930, KIF15, KIF17, KIF1B, KIF27, KIF2A, KIF5B, KIFAP3, KIZ, KLF4, KLF5, KLHDC3, KLHL28, KPNB1, KREMEN1,
KRTCAP2, KTN1, LAMB1, LAMP1, LAMTOR3, LAPTM4B, LARP4, LCA5L, LDHB, LEF1, LENG8, LIG3, LIN7A, LIPE, LMAN1, LOC100127131, LOC100153094, LOC100154821, LOC100156421, LOC100157086, LOC100511937, LOC100512195, LOC100514465, LOC100515176, LOC100515765,
LOC100517166, LOC100524713, LOC100623441, LOC100624650, LOC100736569, LOC100738642, LOC102162486, LOC102165761, LPIN1, LRIF1, LRPAP1, LRRC1, LRRC18, LRRC27, LRRC28, LRRC46, LSM1, LTN1, LUC7L, LXN, LYAR, LYPLA1, LYZL6, M6PR, MAEL,
MAK, MAP4K3, MAPK1, MAPK6, MAPRE1, MARCHF6, MATCAP2, MAX, MBD2, MBTD1, MCFD2, MCL1, MDH1, MED13, MED28, MEF2A, MEIOC, METAP2, MFGE8, MIEF1, MIEN1, MKRN1, MLH1, MLLT10, MMD,
MNAT1, MORC2, MPC2, MPHOSPH9, MRPL17, MRPL3, MRPS10, MRPS21, MRPS26, MRPS6, MRRF, MS4A5, MSMO1, MTA3, MTDH, MTERF3, MTF1, MTF2, MTFR1, MTFR1L, MTMR2, MTMR9, MTSS2, MXI1, MYEF2,
MYL12A, MYL9, MYNN, MYO9A, NACA, NASP, NBR1, NCBP1, NCOA5, NCOA6, NCSTN, NDFIP2, NDUFA12, NDUFA9, NDUFB8, NDUFS4, NDUFV2, NECAP2, NECTIN3, NEK2, NEK4, NELFCD, NELFE, NFE2L2, NIFK,
NIPBL, NME7, NME8, NMT1, NOL4L, NPEPPS, NQO1, NR2C2, NRARP, NRAS, NRBP1, NRDC, NRM, NSUN4, NSUN7, NT5E, NTAN1, NTAQ1, NUCB1, NUDT4, NUP133, NUP153, NUP155, NUP188, NUP50,
NXF1, OGA, OPTN, ORMDL2, OSBP2, OTUB2, OTUD4, OXA1L, PA2G4, PABPN1, PAF1, PAFAH1B1, PALS2, PAN3, PANK3, PAPOLA, PAQR5, PARK7, PARP8, PBK, PCBP1, PCF11, PCM1, PCMTD1, PCSK4,
PDCD5, PDE10A, PDE6D, PDE8A, PDIA6, PDILT, PDP1, PDPK1, PDZD8, PEBP1, PEDS1, PEX19, PFKFB2, PGAM1, PGM1, PGP, PHF12, PHF20L1, PHKG2, PHLPP1, PHYH, PHYHIPL, PI4KA, PICALM, PIGC,
PIGN, PIGP, PIGU, PITPNB, PIWIL1, PKD2L2, PKIG, PLCZ1, PLD3, PLEKHA3, PLEKHB2, PLEKHO1, PLK1, PLK4, PLPBP, PLPP1, PMFBP1, PNISR, PNRC1, PNRC2, POFUT4, POLB, POLDIP3, POMT1, POMT2,
PPIB, PPIL2, PPM1A, PPM1B, PPM1G, PPP1CB, PPP1R36, PPP1R9A, PPP2CB, PPP2R1B, PPP2R5C, PPP4R3B, PPP6C, PPP6R1, PRCP, PRDX3, PRKAG1, PRKAR1A, PRKAR2A, PRND, PROCA1, PRORP, PRPF40A, PRPSAP1, PRR30,
PRRC2A, PRSS37, PRSS46, PRSS54, PRSS58, PRUNE1, PSAP, PSAT1, PSEN1, PSIP1, PSMB1, PSMB4, PSMB6, PSMC1, PSMC5, PSME3, PSME4, PSPC1, PTEN, PTP4A1, PTPRA, PTTG1, PUF60, PYGL, PYURF,
R3HDM1, R3HDM2, RAB13, RAB1A, RAB2A, RAB5A, RAB7A, RACK1, RAD18, RAE1, RALGPS1, RALGPS2, RALY, RAN, RANBP17, RANBP9, RANGAP1, RAP1GDS1, RASSF8, RB1CC1, RBBP5, RBBP6, RBL2, RBM17, RBM26,
RBM39, RBM6, RBM7, RCOR3, RDH11, RDH12, RDX, REEP3, REEP6, REPS1, RETREG2, REXO5, RFC4, RFK, RFX1, RGS22, RILPL1, RNF10, RNF11, RNF138, RNF146, RNF151, RNF19A, RNF2, RNF32,
RNF38, RNPS1, ROMO1, ROPN1, ROPN1L, RPL10A, RPL10L, RPL12, RPL14, RPL32, RPL34, RPL7, RPN1, RPS5, RPS9, RRBP1, RSL1D1, RSRC2, RWDD2A, RXYLT1, RYBP, SAMD4B, SAP130, SAP18, SARAF,
SBDS, SBNO1, SCARB1, SCARB2, SCCPDH, SCYL2, SDCBP, SDF2L1, SDF4, SDHA, SEC11A, SEC23B, SEC24C, SEC31A, SEC61A2, SEC62, SEC63, SELENBP1, SELENOF, SELENOP, SEMA7A, SEPTIN12, SEPTIN2, SEPTIN5, SEPTIN7,
SERBP1, SERINC1, SERINC3, SERP1, SERPINH1, SET, SETD2, SETD3, SETX, SF3A1, SF3A3, SF3B4, SGF29, SGO2, SH2B3, SH3BGRL2, SH3D19, SHOC2, SIDT2, SIK3, SKA2, SKIC8, SLA-2, SLA2, SLC25A17,
SLC25A3, SLC25A38, SLC2A3, SLC2A5, SLC30A1, SLC38A9, SLC41A2, SLC9B1, SLIRP, SMARCA2, SMARCA5, SMARCB1, SMC3, SMC4, SMC6, SMG7, SMIM11, SMPD2, SNAPC1, SNAPC3, SND1, SNRK, SNRPA, SNU13, SNX3,
SP1, SPACA1, SPAG5, SPAG6, SPAST, SPATA17, SPATA18, SPATA20, SPATA45, SPATA6L, SPATC1, SPATS2, SPCS2, SPDYA, SPPL3, SPRYD7, SPTAN1, SQLE, SRP72, SRP9, SRPK1, SRPRA, SRRT, SRSF1, SRSF11,
SRSF12, SRSF2, SRSF4, SRSF5, SRSF6, SS18, SSB, SSR3, SSX2IP, ST13, ST6GALNAC2, ST7L, STAG3, STAM2, STAT4, STAU1, STK17A, STPG1, STPG4, STRADA, STRADB, STRBP, STT3A, STT3B, STX2,
STX5, STXBP3, SUCLG1, SUCO, SUN2, SUPT20H, SUPT5H, SYCP2, SYCP3, SYNCRIP, SYNGR4, TADA3, TAF15, TAF4, TAGLN, TAGLN2, TAX1BP1, TBATA, TBC1D1, TBL2, TCFL5, TCP1, TCP11, TCTN1, TDRD6,
TDRKH, TEKT2, TEKT3, TENT5C, TERF2, TESK1, TESK2, TEX10, TEX14, TEX15, TEX2, TEX261, TEX36, TEX55, TFG, THAP5, THOC1, THOC7, THRAP3, TIMM50, TJP1, TLCD3A, TLE4, TM9SF2, TMBIM4,
TMC5, TMC7, TMED10, TMED2, TMED4, TMEM141, TMEM175, TMEM183A, TMEM202, TMEM231, TMEM248, TMEM254, TMEM260, TMX4, TNKS, TOMM22, TOMM34, TOP2A, TOR1AIP1, TOX4, TPI1, TPST1, TPX2, TRA2A, TRA2B,
TRAPPC4, TRAPPC6B, TRIM13, TRIM24, TRIM33, TRIM42, TRIM69, TRMO, TRPC4AP, TSC1, TSC22D1, TSGA10, TSGA13, TSLIG3A, TSPAN3, TSPYL1, TSSK1, TSSK2, TSSK4, TTC23, TTK, TTLL1, TTLL3, TTLL5, TUBA8,
TUBB, TUBG2, TUSC3, TXNDC12, TXNDC8, TXNRD1, UAP1, UBE2H, UBE2J1, UBE2L3, UBE2Q1, UBE3B, UBL5, UBL7, UBLCP1, UBQLN3, UBQLNL, UBR4, UBXN1, UBXN2B, UBXN4, UCHL3, UNK, UQCC2, UQCR10,
UQCRC1, USP1, USP12, USP2, USP25, USP30, USP32, USP34, USP4, USP44, VAMP4, VAPB, VASH2, VCF1, VCP, VDAC2, VHL, VPS13A, VPS26A, VPS28, VPS29, WAC, WAPL, WASF2, WBP11,
WDR20, WDR31, WDR47, WDR48, WDR55, WDR62, WDR70, WDTC1, WNK1, WSB2, WTAP, WWP1, WWP2, XPNPEP1, XPO5, XPO6, YIPF3, YOD1, YPEL5, ZAN, ZAR1, ZBBX, ZBTB44, ZC2HC1B, ZC3H14,
ZCCHC14, ZCCHC17, ZCCHC2, ZDHHC3, ZFP36L1, ZMAT2, ZMYM2, ZMYM5, ZMYND10, ZNF148, ZNF207, ZNF217, ZNF239, ZNF451, ZNF609, ZNF613, ZNF646, ZNF652, ZNRF2, ZPBP, ZPBP2, ZRANB1

Genes annotated directly: confidence 2, Array | confidence 1, FAANG (1033):
KIFBP FXYD7 TFB1M A0A287BDP1_PIG BRI3BP RAB23 SUDS3 SDE2 BCL9 RTL6 SLCO3A1 NFE2L1 MKLN1 VCL ANKRD28 ROCK2 CNOT8 NOL11 CBL EDC4 EIF4EBP2 SUPT4H1 ATAT1 XRN1 SMAD4

Identifier: BTO:0001363
Parent terms: is a male reproductive gland; is a gonad; is a internal male genital organ
